Therapeutic Target Database, literature-reported target

Drugs by highest clinical status
Investigative: Lys-thiol (inhibitor)

Function: Exopeptidase which selectively removes arginine and/or lysine residues from the N-terminus of several peptide substrates including Arg(0)-Leu-enkephalin, Arg(0)-Met-enkephalin and Arg(-1)-Lys(0)-somatostatin-14. Can hydrolyze leukotriene A4 (LTA-4) into leukotriene B4 (LTB-4) (By similarity).
EC number: EC 3.4.11.6
Synonyms: Arginine aminopeptidase; Aminopeptidase B; APB; AP-B
Gene: RNPEP
Target: Arginyl aminopeptidase (RNPEP)
